Relations of Homo sapiens TCAP in MSigDB transcription factor motif sets, through Pathway Commons

TCAP has its expression controlled by LEF1; PRRX2.